Organism: Homo sapiens
Source: Harmonizome dataset Pathway Commons Protein-Protein Interactions
Set type: interacting protein
Association: protein-protein associations from low-throughput or high-throughput protein-protein interaction data
Measurement: association by data aggregation

Genes (29):
- CAPN1 (calpain 1)
- CAPN10 (calpain 10)
- CAPN11 (calpain 11)
- CAPN12 (calpain 12)
- CAPN2 (calpain 2)
- CAPN3 (calpain 3)
- CAPN5 (calpain 5)
- CAPN6 (calpain 6)
- CAPN7 (calpain 7)
- CAPN9 (calpain 9)
- CAPNS1 (calpain small subunit 1)
- CAPNS2 (calpain small subunit 2)
- DLG3 (discs large MAGUK scaffold protein 3)
- DLG4 (discs large MAGUK scaffold protein 4)
- GOLM1 (golgi membrane protein 1)
- GPAA1 (glycosylphosphatidylinositol anchor attachment 1)
- GRIA2 (glutamate ionotropic receptor AMPA type subunit 2)
- GRID2 (glutamate ionotropic receptor delta type subunit 2)
- GRIK2 (glutamate ionotropic receptor kainate type subunit 2)
- GRIK3 (glutamate ionotropic receptor kainate type subunit 3)
- LRSAM1 (leucine rich repeat and sterile alpha motif containing 1)
- MAP3K10 (mitogen-activated protein kinase kinase kinase 10)
- MLF1 (myeloid leukemia factor 1)
- PRKCB (protein kinase C beta)
- RAC1 (Rac family small GTPase 1)
- RAC2 (Rac family small GTPase 2)
- RHOG (ras homolog family member G)
- RHOJ (ras homolog family member J)
- RHOQ (ras homolog family member Q)

Gene list: GRIK5
glutamate receptor, ionotropic, kainate 5. This gene encodes a protein that belongs to the glutamate-gated ionic channel family. Glutamate functions as the major excitatory neurotransmitter in the central nervous system through activation of ligand-gated ion channels and G protein-coupled membrane receptors. The protein encoded by this gene forms functional heteromeric kainate-preferring ionic channels with the subunits encoded by related gene family members. Alternative splicing results in multiple transcript variants. [provided by RefSeq, Jul 2014] (NCBI Entrez Gene Database, 2901)
Link: http://www.ncbi.nlm.nih.gov/gene/2901
